# REACTOME_SOMATIC_HYPERMUTATION_OF_IMMUNOGLOBULIN_GENES

Organism: Homo sapiens
Source: MSigDB 2026.2.Hs, Reactome pathways

Somatic hypermutation of immunoglobulin genes

Members (166):
ACTB ACTL6A AFF4 AICDA APEX2 ARID1A ARID1B ASH2L ATR BACH2 BATF BCL6 BCL7A BCL7B BCL7C C1D CCNK CCNT1 CCNT2 CDC73 CDK9 CDKN1A CEBPA CHEK1 CREBBP
CTDP1 CTNNBL1 CTR9 DIS3 DPF1 DPF2 DPF3 DPY30 E2F2 E2F5 E2F7 E2F8 EAF1 EAF2 ELL ELOA ELOA2 ELOB ELOC EXO1 EXOSC1 EXOSC10 EXOSC2 EXOSC3 EXOSC4
EXOSC5 EXOSC6 EXOSC7 EXOSC8 EXOSC9 FOSB GTF2F1 GTF2F2 HOXC4 IRF8 IWS1 JUND KDM6A KMT2C KMT2D LEO1 MAD2L2 MAFK MCM3AP MEF2B MLH1 MLLT1 MLLT3 MPHOSPH6 MSH2
MSH6 MYB NCOA6 NELFA NELFB NELFCD NELFE NFKB1 NFKB2 PAF1 PAGR1 PAX5 PAXIP1 PCNA PMS2 POLD2 POLD3 POLH POLI POLR2A POLR2B POLR2C POLR2D POLR2E POLR2F
POLR2G POLR2H POLR2I POLR2J POLR2K POLR2L PRDM1 RBBP5 RELA RELB REV1 REV3L RFC1 RFC2 RFC3 RFC4 RFC5 RPS27A RTF1 SKIC8 SMARCA2 SMARCA4 SMARCB1 SMARCC1 SMARCC2
SMARCD1 SMARCD2 SMARCD3 SMARCE1 SS18 SS18L1 SSRP1 STAT3 STAT6 SUPT16H SUPT4H1 SUPT5H SUPT6H TAF1 TAF10 TAF11 TAF12 TAF13 TAF15 TAF1L TAF2 TAF3 TAF4 TAF4B TAF5
TAF6 TAF7 TAF7L TAF8 TAF9 TAF9B TBP TCEA1 TCF3 TP53 UBA52 UBB UBC UNG WDR5 ZBTB17

Exact source: R-HSA-9938024
